phenanthrene-9,10-epoxide hydrolase activity
Homo sapiens, Gene Ontology annotations

Catalysis of the reaction: phenanthrene-9,10-oxide + H2O = trans-9,10-dihydrodiolphenanthrene.

Identifier: GO:0019119
Parent terms: is a phenanthrene-epoxide hydrolase activity
Aspect: molecular function
Evidence codes: IDA direct assay

Genes annotated directly (1):
- AKR7A2 (aldo-keto reductase family 7 member A2): enables, IDA PMID:20837989
